Organism: Bos taurus
Source: Gene Ontology annotations
Aspect: molecular function
Evidence codes: IEA electronic annotation

Genes annotated directly (1):
- PYCARD (PYD and CARD domain containing): enables, IEA

GO term: myosin I binding
Binding to a class I myosin; myosin I heavy chains are single-headed, possess tails of various lengths, and do not self-associate into bipolar filaments.
Identifier: GO:0017024
Parent terms: is a myosin binding
